Organism: Caenorhabditis elegans
Source: WormEnrichr library GO Biological Process 2018
Set type: genes annotated to a Gene Ontology biological process

Genes (32):
let-23, lin-10, gale-1, elac-2, let-653, riok-1, dep-1, lin-7, pab-1, let-60, cye-1, sig-7, lin-11, sur-6, lin-2, sos-1, cnnm-1, pop-1, lin-3, isw-1, sem-2, lip-1, ral-1, bar-1, lin-39,
ptp-2, tsp-12, cdf-1, rgl-1, lag-1, sqv-5, tsp-14

Gene list: positive regulation of vulval development (GO:0040026)
